Organism: Homo sapiens
Source: MSigDB 2026.2.Hs, Human Phenotype Ontology

Members (47):
- ABHD5 (abhydrolase domain containing 5, lysophosphatidic acid acyltransferase)
- ACTA1 (actin alpha 1, skeletal muscle)
- AFG3L2 (AFG3 like matrix AAA peptidase subunit 2)
- CACNA1S (calcium voltage-gated channel subunit alpha1 S)
- CHCHD10 (coiled-coil-helix-coiled-coil-helix domain containing 10)
- COL12A1 (collagen type XII alpha 1 chain)
- COL6A1 (collagen type VI alpha 1 chain)
- COL6A2 (collagen type VI alpha 2 chain)
- COL6A3 (collagen type VI alpha 3 chain)
- COQ8A (coenzyme Q8A)
- COX10 (cytochrome c oxidase assembly factor heme A:farnesyltransferase COX10)
- COX15 (cytochrome c oxidase assembly factor COX15)
- COX6A2 (cytochrome c oxidase subunit 6A2)
- COX6B1 (cytochrome c oxidase subunit 6B1)
- COXFA4 (cytochrome c oxidase associated subunit FA4)
- CPT2 (carnitine palmitoyltransferase 2)
- FASTKD2 (FASTK mitochondrial RNA regulator 2)
- GABRA3 (gamma-aminobutyric acid type A receptor subunit alpha3)
- HMGCR (3-hydroxy-3-methylglutaryl-CoA reductase)
- ISCU (iron-sulfur cluster assembly enzyme)
- KBTBD13 (kelch repeat and BTB domain containing 13)
- KCNE3 (potassium voltage-gated channel subfamily E regulatory subunit 3)
- KCNJ18 (potassium inwardly rectifying channel subfamily J member 18)
- KLHL41 (kelch like family member 41)
- MIPEP (mitochondrial intermediate peptidase)
- MSTO1 (misato mitochondrial distribution and morphology regulator 1)
- MT-TE (mitochondrially encoded tRNA glutamic acid)
- MT-TN (mitochondrially encoded tRNA asparagine)
- MT-TS1 (mitochondrially encoded tRNA serine 1 (UCN))
- MYH7 (myosin heavy chain 7)
- MYPN (myopalladin)
- NDUFS4 (NADH:ubiquinone oxidoreductase subunit S4)
- NEB (nebulin)
- PNPLA2 (patatin like domain 2, triacylglycerol lipase)
- SCN4A (sodium voltage-gated channel alpha subunit 4)
- SCO1 (synthesis of cytochrome C oxidase 1)
- SCO2 (synthesis of cytochrome C oxidase 2)
- SDHA (succinate dehydrogenase complex flavoprotein subunit A)
- SELENON (selenoprotein N)
- STAC3 (SH3 and cysteine rich domain 3)
- SUCLG1 (succinate-CoA ligase GDP/ADP-forming subunit alpha)
- SURF1 (SURF1 cytochrome c oxidase assembly factor)
- TACO1 (translational activator of cytochrome c oxidase I)
- TPM2 (tropomyosin 2)
- TPM3 (tropomyosin 3)
- TRMU (tRNA mitochondrial 2-thiouridylase)
- TTN (titin)

Set: HP_INCREASED_MUSCLE_LIPID_CONTENT
Increased muscle lipid content. An abnormal accumulation of lipids in skeletal muscle. [https://orcid.org/0000-0002-0736-9199, PMID:20691590]
Exact source: HP:0009058
